Dopamine Neurotransmitter Release Cycle
Homo sapiens, Harmonizome dataset Reactome Pathways 2014

Link: http://www.reactome.org/PathwayBrowser/#/R-HSA-212676
Set type: pathway

Genes (18):
PPFIA3, RIMS1, RAB3A, SLC18A2, UNC13B, SNAP25, SYT1, SYN2, PPFIA4, STX1A, SYN3, STXBP1, SYN1, TSPOAP1, PPFIA2, VAMP2, CPLX1, PPFIA1
